Actinobacillus Infections
Homo sapiens, Harmonizome dataset HuGE Navigator Gene-Phenotype Associations

Set type: phenotype
Association: gene-phenotype associations by automated GWAS curation
Measurement: genetic association by text-mining

Genes (16):
- FCAR (Fc alpha receptor)
- FCGR2A (Fc gamma receptor IIa)
- FCGR2B (Fc gamma receptor IIb)
- FCGR3A (Fc gamma receptor IIIa)
- FCGR3B (Fc gamma receptor IIIb)
- IL10 (interleukin 10)
- IL1A (interleukin 1 alpha)
- IL1B (interleukin 1 beta)
- IL1R1 (interleukin 1 receptor type 1)
- IL1RN (interleukin 1 receptor antagonist)
- IL2 (interleukin 2)
- IL4 (interleukin 4)
- IL6 (interleukin 6)
- TNF (tumor necrosis factor)
- TNFRSF1A (TNF receptor superfamily member 1A)
- TNFRSF1B (TNF receptor superfamily member 1B)
